Organism: Bos taurus
Source: Gene Ontology annotations
Aspect: biological process
Evidence codes: IEA electronic annotation

Genes annotated directly (1):
- FLT1 (fms related receptor tyrosine kinase 1): involved in, IEA

GO term: vascular endothelial growth factor receptor-1 signaling pathway
The series of molecular signals initiated by a ligand binding to a vascular endothelial growth factor receptor-1 (VEGFR-1) on the surface of a target cell, and ending with the regulation of a downstream cellular process, e.g. transcription.
Identifier: GO:0036323
Synonyms: FLT1 signaling pathway; VEGFR-1 signaling pathway; VEGFR1 signaling pathway
Parent terms: is a vascular endothelial growth factor receptor signaling pathway
